ischemia
Saccharomyces cerevisiae S288C, Alliance of Genome Resources disease annotations

A vascular disease that is characterized by a restriction in blood supply to tissues.

Identifier: DOID:326
Synonyms: ischemias
Parent terms: is a vascular disease; is a Pathologic Processes
Child terms with annotated genes: limb ischemia (6); retinal ischemia (2); brain ischemia (149); Reperfusion Injury (56); Myocardial Ischemia (119)
Evidence codes: IEA electronic annotation; ISS sequence or structural similarity

Associated genes (82):
- ABF2 (DNA-binding protein ABF2): marker via orthology, IEA based on Hmgb1 (Rno)
- ADP1 (putative ATP-dependent permease ADP1): marker via orthology, IEA based on Abcg2 (Rno)
- AIM14 (putative metalloreductase): marker via orthology, IEA based on Cybb (Rno), Nox4 (Rno)
- ALT1 (alanine transaminase ALT1): marker via orthology, IEA based on Gpt (Rno)
- ALT2 (alanine transaminase ALT2): marker via orthology, IEA based on Gpt (Rno)
- AQY1 (Aqy1p): marker via orthology, IEA based on Aqp4 (Rno)
- ARG1 (argininosuccinate synthase): marker via orthology, IEA based on Ass1 (Rno)
- ARG3 (ornithine carbamoyltransferase): marker via orthology, IEA based on Otc (Rno)
- ARG4 (argininosuccinate lyase ARG4): marker via orthology, IEA based on Asl (Rno)
- ATG5 (Atg5p): marker via orthology, IEA based on Atg5 (Rno)
- ATG8 (ubiquitin-like protein ATG8): marker via orthology, IEA based on Map1lc3a (Rno)
- ATP16 (F1F0 ATP synthase subunit delta): marker via orthology, IEA based on Atp5f1d (Rno)
- ATP6 (F1F0 ATP synthase subunit a): marker via orthology, IEA based on Mt-atp6 (Rno)
- BI2 (cytochrome b mRNA maturase bI2): marker via orthology, IEA based on Mt-cyb (Rno)
- BI3 (cytochrome b mRNA maturase bI3): marker via orthology, IEA based on Mt-cyb (Rno)
- BI4 (intron-encoded RNA maturase bI4): marker via orthology, IEA based on Mt-cyb (Rno)
- CAR1 (arginase): marker via orthology, IEA based on Arg1 (Rno)
- CDC19 (pyruvate kinase CDC19): marker via orthology, IEA based on Pklr (Rno)
- CDC42 (Rho family GTPase CDC42): implicated via orthology, IEA based on Cdc42 (Rno)
- CLB1 (B-type cyclin CLB1): marker via orthology, IEA based on Ccnb1 (Rno)
- CLB2 (B-type cyclin CLB2): marker via orthology, IEA based on Ccnb1 (Rno)
- CLB3 (B-type cyclin CLB3): marker via orthology, IEA based on Ccnb1 (Rno)
- CLB4 (B-type cyclin CLB4): marker via orthology, IEA based on Ccnb1 (Rno)
- CLB5 (B-type cyclin CLB5): marker via orthology, IEA based on Ccnb1 (Rno)
- CLB6 (B-type cyclin CLB6): marker via orthology, IEA based on Ccnb1 (Rno)
- CMP2 (calcineurin catalytic subunit A): implicated via orthology, IEA based on Ppp3ca (Rno)
- CNA1 (calcineurin catalytic subunit A): implicated via orthology, IEA based on Ppp3ca (Rno)
- COB (cytochrome b): marker via orthology, IEA based on Mt-cyb (Rno)
- CTA1 (catalase A): implicated via orthology, IEA based on Cat (Rno)
- CTT1 (catalase T): implicated via orthology, IEA based on Cat (Rno)
- EFT1 (elongation factor 2): marker via orthology, IEA based on Eef2 (Rno)
- EFT2 (elongation factor 2): marker via orthology, IEA based on Eef2 (Rno)
- ENO1 (phosphopyruvate hydratase ENO1): implicated via orthology, IEA based on Eno2 (Rno)
- ERG2 (C-8 sterol isomerase ERG2): implicated via orthology, IEA based on Sigmar1 (Rno)
- ERS1 (cystinosin-like protein ERS1): implicated, ISS based on SLC16A1 (Hsa) PMID:25860149
- FOL2 (GTP cyclohydrolase I): marker via orthology, IEA based on Gch1 (Rno)
- FRE5 (putative ferric-chelate reductase): marker via orthology, IEA based on Cybb (Rno), Nox4 (Rno)
- FRE8 (putative ferric-chelate reductase): marker via orthology, IEA based on Cybb (Rno), Nox4 (Rno)
- GDH1 (glutamate dehydrogenase (NADP(+)) GDH1): marker via orthology, IEA based on Glud1 (Rno)
- GDH3 (glutamate dehydrogenase (NADP(+)) GDH3): marker via orthology, IEA based on Glud1 (Rno)
- GLR1 (glutathione-disulfide reductase GLR1): marker via orthology, IEA based on Gsr (Rno)
- GPA1 (guanine nucleotide-binding protein subunit alpha): marker via orthology, IEA based on Gnai2 (Rno), Gnai3 (Rno)
- GPA2 (guanine nucleotide-binding protein subunit alpha): marker via orthology, IEA based on Gnai2 (Rno), Gnai3 (Rno)
- HMG1 (hydroxymethylglutaryl-CoA reductase (NADPH) HMG1): implicated via orthology, IEA based on Hmgcr (Rno)
- HMG2 (hydroxymethylglutaryl-CoA reductase (NADPH) HMG2): implicated via orthology, IEA based on Hmgcr (Rno)
- HMX1 (Hmx1p): implicated via orthology, IEA based on Hmox1 (Rno)
- HOG1 (mitogen-activated protein kinase HOG1): implicated via orthology, IEA based on Mapk8 (Rno)
- KAR2 (Hsp70 family ATPase KAR2): implicated via orthology, IEA based on Hspa5 (Rno)
- MET12 (methylenetetrahydrofolate reductase (NAD(P)H) MET12): implicated via orthology, IEA based on MTHFR (Hsa)
- MET13 (methylenetetrahydrofolate reductase (NAD(P)H) MET13): implicated via orthology, IEA based on MTHFR (Hsa)
- MSL5 (mRNA splicing protein MSL5): implicated via orthology, IEA based on Sf1 (Rno)
- PHO85 (cyclin-dependent serine/threonine-protein kinase PHO85): implicated via orthology, IEA based on Cdk5 (Rno)
- PIM1 (ATP-dependent Lon protease PIM1): implicated via orthology, IEA based on Lonp1 (Rno)
- PKC1 (protein kinase C): marker via orthology, IEA based on Prkca (Rno)
- PLB1 (lysophospholipase): implicated via orthology, IEA based on Pla2g4a (Rno)
- PLB2 (lysophospholipase): implicated via orthology, IEA based on Pla2g4a (Rno)
- PLB3 (lysophospholipase): implicated via orthology, IEA based on Pla2g4a (Rno)
- PYK2 (pyruvate kinase PYK2): marker via orthology, IEA based on Pklr (Rno)
- RAD10 (DNA repair protein RAD10): implicated via orthology, IEA based on Ercc1 (Rno)
- RPO21 (DNA-directed RNA polymerase II core subunit RPO21): marker via orthology, IEA based on Polr2a (Rno)
- SLY1 (syntaxin-binding protein): marker via orthology, IEA based on Scfd1 (Rno)
- SOD2 (superoxide dismutase SOD2): marker via orthology, IEA based on Sod2 (Rno) | implicated via orthology, IEA based on SOD2 (Hsa)
- SPO1 (putative carboxylic ester hydrolase): implicated via orthology, IEA based on Pla2g4a (Rno)
- SPO14 (phospholipase D): marker via orthology, IEA based on Pld2 (Rno)
- SSA1 (Hsp70 family ATPase SSA1): marker via orthology, IEA based on HSPA1B (Hsa), Hspa1a (Rno)
- SSA2 (Hsp70 family chaperone SSA2): marker via orthology, IEA based on HSPA1B (Hsa), Hspa1a (Rno)
- SSA3 (Hsp70 family ATPase SSA3): marker via orthology, IEA based on HSPA1B (Hsa), Hspa1a (Rno)
- SSA4 (Hsp70 family chaperone SSA4): marker via orthology, IEA based on HSPA1B (Hsa), Hspa1a (Rno)
- SUI2 (translation initiation factor eIF2 subunit alpha): implicated via orthology, IEA based on Eif2s1 (Rno)
- TDH1 (glyceraldehyde-3-phosphate dehydrogenase (phosphorylating) TDH1): marker via orthology, IEA based on Gapdh (Rno)
- TDH2 (glyceraldehyde-3-phosphate dehydrogenase (phosphorylating) TDH2): marker via orthology, IEA based on Gapdh (Rno)
- TDH3 (glyceraldehyde-3-phosphate dehydrogenase (phosphorylating) TDH3): marker via orthology, IEA based on Gapdh (Rno)
- TEP1 (putative phosphatidylinositol-3,4,5-trisphosphate 3-phosphatase): implicated via orthology, IEA based on Pten (Rno)
- TOR1 (phosphatidylinositol kinase-related protein kinase TOR1): implicated via orthology, IEA based on Mtor (Rno)
- TOR2 (phosphatidylinositol kinase-related protein kinase TOR2): implicated via orthology, IEA based on Mtor (Rno)
- TRX1 (thioredoxin TRX1): marker via orthology, IEA based on Txn1 (Rno)
- TRX2 (thioredoxin TRX2): marker via orthology, IEA based on Txn1 (Rno)
- TRX3 (Trx3p): marker via orthology, IEA based on Txn1 (Rno)
- UGA1 (4-aminobutyrate transaminase): implicated via orthology, IEA based on Abat (Rno)
- VPS30 (beclin 1): marker via orthology, IEA based on Becn1 (Rno)
- VPS73 (putative sugar transporter): marker via orthology, IEA based on Slc2a1 (Rno), Slc2a3 (Rno)
- VVS1 (Vvs1p): marker via orthology, IEA based on Slc2a1 (Rno), Slc2a3 (Rno)

Further genes annotated to more specific terms (172):
AAH1, AAT2, ABP1, ADO1, ALD2, ALD3, ALD4, ALD5, ALD6, AMD1, APL1, APL2, AQY3, ARC1, ARE1, ARE2, ASC1, ATG7, ATP2, BAS1, BNI4, BPT1, BUD2, CCL1, CDC21,
CDC24, CDC25, CIT1, CIT2, CIT3, CKA1, CKA2, CKB1, CKB2, CKI1, CLA4, COF1, COX2, CTS2, CUP9, CYC8, CYS4, DAL1, DYN2, ECM10, EKI1, EMI2, ENT1, ENT2, ERO1,
EST2, FAT1, FIS1, FMS1, FPS1, FRE7, FUN26, FUS3, FZO1, GAT1, GLK1, GLN1, GSH1, GTT2, GZF3, HMS1, HOS2, HRP1, HSC82, HSF1, HSP60, HSP82, HST1, HST2, HTA1,
HXK1, HXK2, HYM1, IRA1, IRA2, IRC24, KSS1, LRO1, LTP1, MCM2, MDH1, MDH2, MDH3, MGE1, MGM1, MHT1, MRK1, MYO1, NHP6A, NMA111, NOP13, NPL3, NRE1, NSR1, NUC1,
OGG1, OLI1, PCP1, PDE2, PDX3, PEP4, PLC1, PMC1, POL30, POL4, POR2, PTP1, PTP3, PUB1, RAD2, RAD26, RAD3, RAD50, RAD57, RHO1, RIM11, RLM1, RPS6A, RPS6B, RTS1,
SAM4, SCH9, SCL1, SDH2, SFK1, SIN3, SIR2, SKM1, SKO1, SMF1, SMF2, SMF3, SMK1, SMP1, SOD1, SSC1, SSE2, STE20, STE6, TAD1, TFS1, TOK1, TOM40, TPK1, TPK2,
TPK3, TRE1, TRE2, TUB2, TYE7, ULA1, VPS1, VPS70, YAP1802, YCF1, YHB1, YJL070C, YLL053C, YLR001C, YLR179C, YNR064C, YPK1, YPK2, YPK3, YRB1, YVC1, ZWF1
